Scheie syndrome
Homo sapiens, GenCC gene-disease validity submissions

Identifier: MONDO:0011760

Genes (1):
- IDUA (alpha-L-iduronidase): strong (autosomal recessive, Genomics England PanelApp); strong (autosomal recessive, Labcorp Genetics (formerly Invitae)) PMID:11735025 PMID:21394825; supportive (autosomal recessive, Orphanet) PMID:8680403; definitive (autosomal recessive, G2P) PMID:4221470 PMID:6821579
